Organism: Homo sapiens
Source: ChEA3 tissue library, adipose
Content: genes co-expressed with the factor in samples of this tissue

Co-expressed genes (300):
APCDD1, RP11-3B12.4, HOXA13, PKNOX2, WFDC10B, SDK1, CDH20, CHRNA6, VTN, RP11-692N5.2, TBL1Y, GREB1L, PKP2, RP11-256K9.1, PHLPP1, WFDC3, CYP2T1P, CSRP2, RP1-95L4.2, GINS3, NPM1P36, IL6STP1, MAP3K5, SLC27A2, LRRC38,
CTBP2P4, SLPI, RP11-144O23.22, PDPN, MATN2, PDCL3P1, RPL7L1P10, TMEM132C, ELK2BP, NPY6RP, PRLR, HOXD13, MTCO2P19, RP11-443B9.1, RP11-344G13.2, RP11-1012A1.10, GNRH2, AC004980.9, AL590762.10, SNX18P5, GAPDHP42, PFKFB3, SOX5, HLF, TRABD2B,
MIMS3P, NDRG4, AC159540.14, RP11-12A20.6, UTY, GPR143YP, ALPK3, SLC12A8, AKR1B10P1, OR51B2, RP11-641C17.3, SIX6, CYCSP40, RP11-635N19.2, PCDHB19P, ESR1, LRRN2, RP11-18M17.1, CTC-507E2.2, RP5-1065J22.2, UPK3BP1, LRP1B, RPL12P20, METTL25, TDRD5,
KDM5D, RAI2, RP11-641C17.4, USP9Y, TREML3P, NUTM2E, IRS2, MAOA, RP11-15E1.6, RP11-94P14.1, RP11-183E9.2, ESR2, WDR86, CA3, MELTF, RBP2, BMP3, CEACAMP2, CTD-2272D18.2, ARSFP1, CPNE4, SMOC1, HAND2, RP11-87N3.6, ITPKA,
RP11-213G2.3, PARM1, RP11-2J18.1, PLD1, CTD-2313N18.8, RPL10AP1, YBX1P3, GLUL, RBPMS, GHR, MPDZ, ADH1B, SLC2A3P2, NECTIN4-AS1, MEIS2, BCO2, AKR7L, SLC16A8, EIF4EBP2, ARHGEF26, HAND1, IL33R, ACSS3, ELANE, ZBTB16,
RPL7L1P9, GTF2IRD2B, CHRNB3, AC009237.8, RPL27P12, ALDH7A1P1, THSD7B, RP11-665C16.1, SMCO3, LAMTOR3P2, TACC2, C14orf39, F10, AC024067.1, AC010980.2, RP11-211A18.1, MICOS10P3, GCK, PKD1L2, OR51B3P, MTCYBP32, SEMA4B, ASPNAT, C6, BNIP3P38,
OR51I1, CDHR5, GNAL, ACVR1C, ZFYVE1, SLC19A3, SNRPGP4, NACAP8, PINLYP, CD300LD, PCDHB13, RP11-15J10.8, CEACAMP1, TVP23CP2, FP325317.1, DMD, ZNF704, PDE8B, NOTCH2NLA, RP11-613C6.4, MAGI2, CTD-2085J24.5, ADRA1A, NDUFB4P9, NFX1,
NR2F1, SIK2, AMER2, CCDC169, GLRA1, HSPE1P11, DAPK2, TRIM4, GPR88, SMARCC2, OFD1P5Y, SGCZ, ZNF592, DIAPH2, SLC68A2P, TMEM131L, KCTD18, DIRAS2, CEACAMP5, ST3GAL6, TMOD1, MOCS1, SPX, DMRT2, GNG7,
CTD-2576F9.1, MAK, RP11-147L13.7, RP11-295P22.4, MAP2K5, STON1, CCSER1, ANTXR2, RNF144A, TJP2, SNX29, RP11-428I12.1, PTPRF, MED14P1, CFAP276, PCCA, ERVW-1, PIRT, ATP6V0E1P3, FRMD1, TMSB4Y, GXYLT1P6, NUDT16L2P, BEAN1, SNTG2,
TNS1, SERPINA10, ATP8B4, PPP1R12B, ERICH1, EGFEM1P, PCDHB12, TARS3, RP11-1281K21.9, SESTD1, RP4-796I17.5, EBF1, TXLNGY, CDH23, ESRRG, RPL21P43, ZNF471, CH17-248H7.3, DDX3P1, CCL28, COQ8A, ARSDP1, EGFR, RP11-73M18.11, MPPED2,
CILK1, BCL2, MYCBP2, ARHGEF33, ARID1B, SULT1C5P, RBM17P2, SZT2, ZMYND19P1, GARS1P1, SF3A3P1, ZFPM2, AMN1, TTC34, PTPN3, AC007000.10, BTBD8, PPM1L, RP5-1087E8.2, CRYBG3, PHLDB1, BBS5, TCF23, RP11-646I6.3, PRB2,
ATP9A, PCDHB17P, CST6, MOB3B, SIN3A, SPON1, RP11-139E19.2, ZC3H6, RP11-132G19.3, ANKRD30BL, MKRN5P, PHF2, HR, ARHGEF4, FAM13A, ORMDL3, CAPS2, GSDMB, RP11-241J12.1, PHF3, KANSL1L, ARNT, CPM, PPP1R26P1, PLXNA4

Transcription factor: RORB (RAR related orphan receptor B)
